MP_ABNORMAL_OVARY_APOPTOSIS
Mus musculus, MSigDB 2026.2.Mm, Mammalian Phenotype Ontology

change in the timing or the number of cells in ovary tissue undergoing programmed cell death

Exact source: MP:0013506

Members (22):
Abhd2, Aqp8, Atr, Bmi1, Clpp, Cpeb3, Crybb2, Cyp19a1, Fhl2, Figla, Gclm, Gja1, Lhx8, Meiob, Nr2c2, Sun1, Swsap1, Taf4b, Tbpl2, Tet1, Tmco1, Zswim7
